Organism: Rattus norvegicus
Source: Alliance of Genome Resources disease annotations
Evidence codes: IEA electronic annotation

Associated genes (1):
- Fshr (follicle stimulating hormone receptor): implicated via orthology, IEA based on FSHR (Hsa)

Disease: ovarian dysgenesis 1
A 46 XX gonadal dysgenesis that has material basis in homozygous or compound heterozygous mutation in the gene encoding follicle-stimulating hormone receptor on chromosome 2p16.
Identifier: DOID:0080493
Synonyms: hypergonadotropic ovarian failure; ODG1; ovarian dysgenesis, hypergonadotropic, autosomal recessive; ovarian dysgenesis, hypergonadotropic, with normal karyotype; ovarian dysgenesis I
Parent terms: is a autosomal recessive disease; is a 46 XX gonadal dysgenesis
